zymogen granule exocytosis
Homo sapiens, Gene Ontology annotations

The release of intracellular molecules contained within the zymogen granule by fusion of the granule with the plasma membrane of the oocyte, requiring calcium ions.

Identifier: GO:0070625
Parent terms: is a calcium-ion regulated exocytosis
Aspect: biological process
Evidence codes: ISS sequence or structural similarity

Genes annotated directly (2):
- RASEF (RAS and EF-hand domain containing): involved in, ISS
- SDF4 (stromal cell derived factor 4): involved in, ISS PMID:17442889
